# spermatogenic failure 88

Organism: Rattus norvegicus
Source: Alliance of Genome Resources disease annotations
Evidence codes: IEA electronic annotation

A spermatogenic failure characterized by nonobstructive azoospermia due to prepachytene meiotic arrest of sperm that has material basis in homozygous or compound heterozygous mutation in the KASH5 gene on chromosome 19q13.33.

Associated genes (1):
- Kash5 (KASH domain containing 5): implicated via orthology, IEA based on KASH5 (Hsa)

Identifier: DOID:0070587
Synonyms: SPGF88
Parent terms: is a autosomal recessive disease; is a spermatogenic failure
